Organism: Danio rerio
Source: Alliance of Genome Resources disease annotations
Evidence codes: IEA electronic annotation

Associated genes (56):
- fancc (FA complementation group C): marker via orthology, IEA based on FANCC (Hsa)
- fanci (FA complementation group I): marker via orthology, IEA based on FANCI (Hsa)
- brinp3a.1 (BMP/retinoic acid inducible neural specific 3a, tandem duplicate 1): marker via orthology, IEA based on BRINP3 (Hsa)
- ada (adenosine deaminase): marker via orthology, IEA based on ADA (Hsa)
- erbb4b (erb-b2 receptor tyrosine kinase 4b): marker via orthology, IEA based on ERBB4 (Hsa)
- mtus1a (microtubule associated tumor suppressor 1a): marker via orthology, IEA based on MTUS1 (Hsa)
- mmp9 (matrix metallopeptidase 9): marker via orthology, IEA based on MMP9 (Hsa)
- ifng1 (interferon gamma 1): marker via orthology, IEA based on Ifng (Rno)
- il10 (interleukin 10): marker via orthology, IEA based on Il10 (Rno)
- fancl (FA complementation group L): marker via orthology, IEA based on FANCL (Hsa)
- il1rl1 (interleukin 1 receptor-like 1): marker via orthology, IEA based on IL1RL1 (Hsa)
- fubp1 (far upstream element binding protein 1): marker via orthology, IEA based on FUBP1 (Hsa)
- junba (JunB proto-oncogene, AP-1 transcription factor subunit a): marker via orthology, IEA based on JUNB (Hsa)
- tp53 (tumor protein p53): marker via orthology, IEA based on Tp53 (Rno)
- birc2 (baculoviral IAP repeat containing 2): marker via orthology, IEA based on BIRC2 (Hsa)
- hgfa (hepatocyte growth factor a): marker via orthology, IEA based on HGF (Hsa)
- cav2 (caveolin 2): marker via orthology, IEA based on CAV2 (Hsa)
- bcl2a (BCL2 apoptosis regulator a): marker via orthology, IEA based on BCL2 (Hsa)
- met (MET proto-oncogene, receptor tyrosine kinase): marker via orthology, IEA based on MET (Hsa)
- map2k4b (mitogen-activated protein kinase kinase 4b): marker via orthology, IEA based on MAP2K4 (Hsa)
- erbb4a (erb-b2 receptor tyrosine kinase 4a): marker via orthology, IEA based on ERBB4 (Hsa)
- slc7a5 (solute carrier family 7 member 5): marker via orthology, IEA based on SLC7A5 (Hsa)
- fosl2 (FOS like 2, AP-1 transcription factor subunit): marker via orthology, IEA based on FOSL2 (Hsa)
- sox2 (SRY-box transcription factor 2): marker via orthology, IEA based on SOX2 (Hsa)
- si:ch73-383l1.1 (si:ch73-383l1.1): marker via orthology, IEA based on ERBB4 (Hsa)
- fosl1a (FOS like 1, AP-1 transcription factor subunit a): marker via orthology, IEA based on FOSL1 (Hsa)
- fancm (FA complementation group M): marker via orthology, IEA based on FANCM (Hsa)
- fosb (FosB proto-oncogene, AP-1 transcription factor subunit): marker via orthology, IEA based on FOSB (Hsa)
- slc7a11 (solute carrier family 7 member 11): marker via orthology, IEA based on SLC7A11 (Hsa)
- erbb3b (erb-b2 receptor tyrosine kinase 3b): marker via orthology, IEA based on ERBB3 (Hsa)
- junbb (JunB proto-oncogene, AP-1 transcription factor subunit b): marker via orthology, IEA based on JUNB (Hsa)
- fancf (FA complementation group F): marker via orthology, IEA based on FANCF (Hsa)
- fosaa (Fos proto-oncogene, AP-1 transcription factor subunit a): marker via orthology, IEA based on FOS (Hsa)
- bcl2b (BCL2 apoptosis regulator b): marker via orthology, IEA based on BCL2 (Hsa)
- map2k4a (mitogen-activated protein kinase kinase 4a): marker via orthology, IEA based on MAP2K4 (Hsa)
- fosab (Fos proto-oncogene, AP-1 transcription factor subunit b): marker via orthology, IEA based on FOS (Hsa)
- mtus1b (microtubule associated tumor suppressor 1b): marker via orthology, IEA based on MTUS1 (Hsa)
- slc3a2b (solute carrier family 3 member 2b): marker via orthology, IEA based on SLC3A2 (Hsa)
- adipoqa (adiponectin, C1Q and collagen domain containing, a): marker via orthology, IEA based on ADIPOQ (Hsa)
- fancg (FA complementation group G): marker via orthology, IEA based on FANCG (Hsa)
- jund (JunD proto-oncogene, AP-1 transcription factor subunit): marker via orthology, IEA based on JUND (Hsa)
- brinp3a.2 (BMP/retinoic acid inducible neural specific 3a, tandem duplicate 2): marker via orthology, IEA based on BRINP3 (Hsa)
- ccnd1 (cyclin D1): marker via orthology, IEA based on CCND1 (Hsa)
- gja1b (gap junction protein alpha 1b): marker via orthology, IEA based on Gja1 (Rno)
- erbb3a (erb-b2 receptor tyrosine kinase 3a): marker via orthology, IEA based on ERBB3 (Hsa)
- slc1a5 (solute carrier family 1 member 5): marker via orthology, IEA based on SLC1A5 (Hsa)
- fosl1b (FOS like 1, AP-1 transcription factor subunit b): marker via orthology, IEA based on FOSL1 (Hsa)
- slc3a2a (solute carrier family 3 member 2a): marker via orthology, IEA based on SLC3A2 (Hsa)
- hgfb (hepatocyte growth factor b): marker via orthology, IEA based on HGF (Hsa)
- jun (Jun proto-oncogene, AP-1 transcription factor subunit): marker via orthology, IEA based on JUN (Hsa)
- brinp3b (BMP/retinoic acid inducible neural specific 3b): marker via orthology, IEA based on BRINP3 (Hsa)
- zgc:158423 (zgc:158423): marker via orthology, IEA based on SLC3A2 (Hsa)
- cdkn1a (cyclin dependent kinase inhibitor 1A): marker via orthology, IEA based on CDKN1A (Hsa)
- fancb (FA complementation group B): marker via orthology, IEA based on FANCB (Hsa)
- adipoqb (adiponectin, C1Q and collagen domain containing, b): marker via orthology, IEA based on ADIPOQ (Hsa)
- fosl2l (FOS like 2, AP-1 transcription factor subunit like): marker via orthology, IEA based on FOSL2 (Hsa)

Disease: tongue squamous cell carcinoma
A head and neck squamous cell carcinoma that is located in the tongue.
Identifier: DOID:0050865
Synonyms: SCCT
Parent terms: is a head and neck squamous cell carcinoma; is a tongue cancer
